NCKAP5-AS1
Homo sapiens, Enrichr library lncHUB lncRNA Co-Expression

Set type: genes whose expression correlates most with the named gene across public RNA-seq samples
Resource: https://amp.pharm.mssm.edu/lnchub/

Genes (100):
NF1, CATSPER2, POTEI, ARID2, VPS13B, NBPF10, CCDC7, HEATR9, GREB1L, ZBED6, CEP350, ZNF460, CDK12, TTC6, OR1L4, HAPSTR1, PBOV1, SHPRH, POU5F2, ANKRD36B, HMBOX1, ASB14, DIP2C-AS1, BDP1, STH,
TAS2R3, TAS2R13, ZNF81, ZNF587B, ZBTB20, ZNF805, TAS2R31, ZNF417, RC3H1, FBXL20, SPDYE5, ZNF678, GDAP2, ZNF782, GPR52, DUX4, SPIN2A, QSER1, ADAM20, LENEP, BRWD1, ASH1L, OCLM, NBPF19, CPLANE1,
ZNF91, TAS2R50, OR5P2, ANKRD30A, SPDYE2, ANKRD61, DNAH14, SPATA12, TAS2R30, UBN2, ATXN1, PATJ, KIAA0825, TAS2R19, NOTCH2NLA, MYSM1, GJA9, USP17L7, ZNF407, ANKRD36, GARIN6, ULK4, NEBL, ZNF717, OR14A2,
ANKRD26, USF3, TAS2R4, INO80D, OR1L6, ALMS1, SPDYE16, SPDYE2B, KIAA1328, PHC3, POTEC, MBD5, ZNF236, KMT2C, ZNF814, BIRC6, SPDYE1, BLTP1, KCNRG, ZBTB37, RALGAPA1, CDR1, SPATA31G1, AFG2A, OR13G1
